Set: positive regulation of stress-activated MAPK cascade (GO:0032874)
Species: Danio rerio
Database: FishEnrichr library GO Biological Process 2018
Set type: genes annotated to a Gene Ontology biological process

Genes (11):
ankrd6b, axin1, dusp22a, dusp22b, edar, lepa, lepb, LOC568110, tnfrsf19, wnt7aa, wnt7ba
